# PMC3958134-tx400402j Si 004.xlsx-PS down-Unnamed 10

Organism: Homo sapiens
Source: Enrichr library Rummagene signatures
Set type: gene sets mined from supplementary tables of open-access papers
Resource: https://rummagene.com/

Labelled down (386):
ABCA5, ABHD14A, ACRBP, ACTC1, ACTN3, ADAMTS20, ADSS2, AGBL1, AGBL2, AGBL3, AJUBA, AKAP9, ALG10, ALG10B, ANK2, ANKRD6, AR, ARAP2, ARGLU1, ARHGAP15, ARHGAP5, ARHGEF4, ARHGEF40, ARID2, ARMCX4,
ARNT2, ARX, ASTN1, ATOH7, ATP9A, AXL, BCO1, BCOR, BPTF, C1QTNF12, C2CD2, CA11, CA14, CA4, CACHD1, CADM4, CADPS, CALD1, CAPS2, CASD1, CAVIN3, CCAR1, CCDC136, CCDC177, CCKBR,
CCNG2, CCNT2, CD47, CDH2, CDK19, CEMIP2, CENPV, CFAP210, CFAP91, CHI3L1, CLEC18A, CLEC18B, CLEC18C, CLP1, CLTRN, CNKSR2, CNOT4, CNPY1, CNTN2, CNTNAP2, CNTNAP3, CNTNAP3B, CNTNAP3C, COLGALT2, CPSF6,
CREBRF, CREBZF, CRYBA4, CSTF2T, CTNND2, CTPS2, CUL3, CWC22, CXCR4, CYTH2, DAZ1, DAZ2, DAZ3, DAZ4, DAZL, DCUN1D4, DENND11, DENND1B, DKK1, DLK1, DLL1, DMRT3, DNAJC18, DNALI1, DPP7,
DPYSL3, DRD4, DST, DUSP4, DYNLT2, ECPAS, EEF1A1, EEF1A1P5, EFS, EGF, EGLN3, EID2B, ELP4, EMX2, EPC1, EPHA4, EPM2AIP1, ERAP1, EXT1, F2RL2, FAM124A, FAM219B, FARP1, FBN1, FBXL14,
FBXL3, FEZ1, FEZF2, FJX1, FNDC5, FSBP, FSD1L, FST, FUBP1, FXR1, FYB2, FZD2, FZD3, FZD5, GADD45G, GALNT10, GALP, GARIN1B, GCNT1, GIT2, GLIS3, GNRH1, GOLGA1, GOSR2, GPC3,
GPC6, GPLD1, GPR27, GPX7, GREB1L, GRP, GTF2IRD2, GTF2IRD2B, H2AC4, H2AC8, H2BC13, HDAC9, HEPH, HES5, HIF3A, HNRNPC, HNRNPCL1, HNRNPCL2, HNRNPCL4, HNRNPR, HNRNPU, HS3ST3B1, IL1RAPL1, IST1, KANSL1L,
KAT2B, KCNB1, KCND2, KCNH5, KCNT2, KIAA1958, KIF13A, KIF23, KIZ, KMT2A, KMT5B, LCTL, LGI1, LIM2, LMO1, LMO3, LPAR1, LPAR4, LRRC34, LRRC3B, LRRC4, LRRC8B, LUC7L, MAB21L2, MACROH2A1,
MAK, MAMDC2, MAP2K6, ME3, MFAP3L, MFNG, MID1, MOSMO, MRTFB, MSI2, MSL1, MSL3, MTBP, MTHFD2L, MYCL, MYCLP1, NAA38, NAALAD2, NAV1, NCAN, NF1, NFATC4, NKAIN3, NKAIN4, NLGN1,
NOS2, NPR2, NPY2R, NR2E1, NRDE2, NRIP3, NSD2, NUMA1, ODAD2, OTX2, P2RX4, PAMR1, PARP8, PAX6, PCDH18, PCDHB4, PCDHB6, PCDHB7, PCMTD1, PDCD4, PGAP1, PHIP, PITPNM3, PLPP5, PLXNC1,
PMS1, PNISR, POU3F1, POU4F1, PPP1R17, PPP1R3E, PPP1R9A, PRDM16, PROK2, PRSS23, PRUNE2, PTX3, PURG, RAD52, RAP1GDS1, RASA2, RASSF10, RBBP4, RBM15, RBM24, RBM33, RDM1, RFX3, RGMA, RIMKLB,
RND2, RNF130, RPAIN, RPL37, RSKR, RSPO2, RTN1, RUFY2, RYR3, SALL2, SALL3, SALL4, SCAF11, SCAF4, SCARA3, SCCPDH, SCUBE2, SDK2, SERPINF1, SETD5, SFRP1, SFRP2, SGCB, SHISA2, SHISAL1,
SIX3, SLC25A21, SLC25A29, SLC27A3, SLC6A16, SLC6A8, SLC9B2, SMOC1, SNX25, SORCS2, SOX1, SOX11, SOX2, SOX3, SP8, SPAG9, SPON1, SPON2, SSBP1, ST7L, ST8SIA2, STAT5B, STAU2, STK32A, STOX1,
STXBP4, SYT11, SYTL2, TARDBP, TBC1D30, TCERG1, TCIM, THAP2, TIGD4, TLK1, TLK2, TMEM178A, TMEM18, TMEM218, TMEM267, TMEM74, TMEM88, TMX3, TOX3, TPBG, TRERF1, TRIM8, TRPC4, TRPM8, TSC22D1,
TSPAN11, TSPOAP1, TTC23, TXNDC15, UBE3D, UNC5D, UQCC1, USP49, VAMP1, VCAM1, VSNL1, WDFY1, WFIKKN1, WNT5B, WTAP, YLPM1, YPEL1, ZBTB10, ZBTB26, ZC3H12C, ZEB1, ZEB2, ZFP14, ZFYVE16, ZMYM2,
ZMYND11, ZNF148, ZNF207, ZNF219, ZNF385B, ZNF397, ZNF451, ZNF521, ZNF827, ZNF880, ZPLD1

Study: PMC3958134
